microRNA set: negative regulation of cell migration (GO:0030336)
Species: Homo sapiens
Database: miEAA, GO Annotations indirect mature

microRNAs (1478):
hsa-miR-3611 hsa-miR-561-3p hsa-miR-3152-5p hsa-miR-548aa hsa-miR-320b hsa-miR-3672 hsa-miR-1250-3p hsa-miR-7108-3p hsa-miR-7975 hsa-let-7a-3p hsa-miR-625-5p hsa-miR-4436b-5p hsa-miR-4282 hsa-miR-6514-5p hsa-miR-874-3p hsa-miR-4449 hsa-miR-4496 hsa-miR-4635 hsa-miR-6895-5p hsa-miR-7159-5p hsa-miR-4476 hsa-miR-6731-5p hsa-miR-221-3p hsa-miR-10a-5p hsa-miR-3913-5p
hsa-miR-23b-3p hsa-miR-6809-3p hsa-miR-520g-3p hsa-miR-6812-5p hsa-miR-4672 hsa-miR-6819-3p hsa-miR-539-5p hsa-miR-4298 hsa-miR-764 hsa-miR-455-3p hsa-miR-6787-3p hsa-miR-125a-3p hsa-miR-4802-5p hsa-miR-4292 hsa-miR-493-5p hsa-miR-98-5p hsa-miR-15b-3p hsa-miR-4495 hsa-miR-4750-3p hsa-miR-4725-5p hsa-miR-627-5p hsa-miR-99a-5p hsa-miR-4762-5p hsa-miR-4755-5p hsa-miR-152-3p
hsa-miR-6500-3p hsa-miR-3937 hsa-miR-25-3p hsa-miR-376a-2-5p hsa-miR-552-3p hsa-miR-2110 hsa-miR-520h hsa-miR-363-5p hsa-miR-345-3p hsa-miR-891a-3p hsa-miR-3184-5p hsa-miR-548g-3p hsa-miR-4531 hsa-miR-18a-3p hsa-miR-382-5p hsa-miR-1185-1-3p hsa-miR-3662 hsa-miR-4633-5p hsa-miR-512-5p hsa-miR-6780a-3p hsa-miR-142-3p hsa-miR-4501 hsa-miR-4695-5p hsa-miR-7161-3p hsa-miR-1185-2-3p
hsa-miR-6507-3p hsa-miR-6796-3p hsa-miR-3928-5p hsa-miR-6802-3p hsa-miR-4692 hsa-miR-3925-5p hsa-miR-548ax hsa-miR-6729-5p hsa-let-7c-3p hsa-miR-548ah-3p hsa-miR-541-5p hsa-miR-8081 hsa-miR-6793-5p hsa-miR-4797-3p hsa-miR-4671-3p hsa-miR-4769-5p hsa-miR-449a hsa-miR-1298-3p hsa-miR-4277 hsa-miR-940 hsa-miR-1233-5p hsa-miR-486-3p hsa-miR-219a-5p hsa-miR-590-5p hsa-miR-342-3p
hsa-miR-2276-3p hsa-miR-499b-5p hsa-miR-5010-5p hsa-miR-3616-3p hsa-miR-30b-5p hsa-miR-5588-3p hsa-miR-3650 hsa-miR-6766-5p hsa-miR-129-5p hsa-miR-3193 hsa-miR-6833-5p hsa-miR-4651 hsa-miR-1910-5p hsa-miR-188-5p hsa-miR-618 hsa-miR-4506 hsa-miR-218-5p hsa-miR-5581-5p hsa-miR-6893-5p hsa-miR-6811-3p hsa-miR-325 hsa-miR-650 hsa-miR-6858-3p hsa-miR-574-5p hsa-miR-670-5p
hsa-miR-511-3p hsa-miR-2278 hsa-miR-1827 hsa-miR-595 hsa-miR-1913 hsa-miR-337-3p hsa-miR-99b-3p hsa-miR-4464 hsa-miR-6729-3p hsa-let-7e-5p hsa-miR-644a hsa-miR-3614-5p hsa-miR-2114-5p hsa-miR-548bb-3p hsa-miR-195-3p hsa-miR-3121-3p hsa-miR-662 hsa-miR-4313 hsa-miR-3659 hsa-miR-548av-3p hsa-miR-328-5p hsa-miR-4434 hsa-miR-6748-5p hsa-miR-3619-3p hsa-miR-7153-5p
hsa-miR-4789-5p hsa-miR-134-5p hsa-miR-7108-5p hsa-miR-6722-3p hsa-miR-4738-5p hsa-miR-638 hsa-miR-548ao-5p hsa-miR-559 hsa-miR-133a-3p hsa-miR-6791-3p hsa-miR-411-3p hsa-miR-6768-5p hsa-miR-6888-5p hsa-miR-6737-5p hsa-miR-4706 hsa-miR-7-1-3p hsa-miR-5186 hsa-miR-1255b-5p hsa-miR-454-3p hsa-miR-6887-3p hsa-miR-132-3p hsa-miR-4782-3p hsa-miR-489-5p hsa-miR-6853-3p hsa-miR-873-5p
hsa-miR-100-3p hsa-miR-148b-5p hsa-miR-6751-5p hsa-miR-130a-3p hsa-miR-363-3p hsa-miR-6764-5p hsa-miR-190a-3p hsa-miR-125a-5p hsa-miR-3677-5p hsa-miR-29b-2-5p hsa-miR-4783-3p hsa-miR-487b-3p hsa-miR-519c-3p hsa-miR-7106-3p hsa-miR-4297 hsa-miR-509-3-5p hsa-miR-4772-5p hsa-miR-4537 hsa-miR-5683 hsa-miR-128-2-5p hsa-miR-3606-5p hsa-miR-591 hsa-miR-6165 hsa-miR-4522 hsa-miR-6763-5p
hsa-miR-4251 hsa-miR-200c-5p hsa-miR-27a-3p hsa-miR-16-2-3p hsa-miR-6083 hsa-miR-6891-3p hsa-miR-3912-5p hsa-miR-6872-3p hsa-miR-203a-5p hsa-miR-101-3p hsa-miR-636 hsa-miR-6724-5p hsa-miR-485-5p hsa-miR-6771-5p hsa-miR-4698 hsa-miR-3917 hsa-miR-670-3p hsa-miR-6720-5p hsa-miR-6779-3p hsa-miR-6860 hsa-miR-761 hsa-miR-6505-5p hsa-miR-4780 hsa-miR-486-5p hsa-miR-6823-5p
hsa-miR-6864-5p hsa-miR-3674 hsa-miR-140-5p hsa-miR-520a-5p hsa-miR-4455 hsa-miR-1225-3p hsa-miR-3619-5p hsa-miR-7114-5p hsa-miR-6739-5p hsa-miR-4653-3p hsa-miR-6749-3p hsa-miR-637 hsa-miR-6851-5p hsa-miR-516a-3p hsa-miR-627-3p hsa-miR-660-3p hsa-miR-6511a-5p hsa-miR-520a-3p hsa-miR-548x-3p hsa-miR-605-3p hsa-miR-494-5p hsa-miR-6734-5p hsa-miR-6505-3p hsa-miR-4719 hsa-miR-6757-3p
hsa-miR-7154-3p hsa-miR-587 hsa-miR-18b-3p hsa-miR-6858-5p hsa-miR-6828-3p hsa-miR-6835-5p hsa-miR-6727-3p hsa-miR-887-5p hsa-miR-509-5p hsa-miR-6740-5p hsa-miR-664a-3p hsa-miR-6500-5p hsa-miR-548j-3p hsa-miR-182-5p hsa-miR-548o-3p hsa-miR-6810-5p hsa-miR-3944-5p hsa-miR-5690 hsa-miR-758-3p hsa-miR-4263 hsa-miR-4720-3p hsa-miR-20a-3p hsa-miR-4275 hsa-miR-526b-3p hsa-miR-200a-3p
hsa-let-7d-5p hsa-miR-5003-3p hsa-miR-122b-5p hsa-miR-214-5p hsa-let-7g-3p hsa-miR-4535 hsa-miR-155-5p hsa-miR-5088-3p hsa-miR-642a-5p hsa-miR-6813-5p hsa-miR-1260b hsa-miR-362-3p hsa-miR-935 hsa-miR-744-5p hsa-miR-31-5p hsa-miR-4469 hsa-miR-3689d hsa-miR-6796-5p hsa-miR-34b-3p hsa-miR-4648 hsa-miR-5584-3p hsa-miR-590-3p hsa-miR-4764-3p hsa-miR-1266-3p hsa-miR-200c-3p
hsa-miR-4727-5p hsa-miR-4420 hsa-miR-410-3p hsa-miR-6817-5p hsa-miR-6759-3p hsa-miR-6752-3p hsa-miR-548a-3p hsa-miR-92b-5p hsa-miR-302a-3p hsa-miR-3118 hsa-miR-3714 hsa-miR-544a hsa-miR-6789-3p hsa-miR-22-5p hsa-miR-656-3p hsa-miR-3692-5p hsa-miR-4746-5p hsa-miR-4704-5p hsa-miR-224-5p hsa-miR-890 hsa-miR-181c-5p hsa-miR-4744 hsa-miR-3192-5p hsa-miR-7158-3p hsa-miR-1271-5p
hsa-miR-204-5p hsa-miR-4329 hsa-miR-4762-3p hsa-miR-4661-3p hsa-miR-4318 hsa-let-7f-1-3p hsa-let-7a-2-3p hsa-miR-6506-5p hsa-miR-1252-3p hsa-miR-619-5p hsa-miR-503-5p hsa-miR-3671 hsa-miR-6774-5p hsa-miR-6085 hsa-miR-3612 hsa-miR-520d-5p hsa-miR-921 hsa-miR-92a-2-5p hsa-miR-30b-3p hsa-miR-1238-5p hsa-miR-3688-3p hsa-miR-202-5p hsa-miR-4751 hsa-miR-302f hsa-miR-1226-5p
hsa-miR-6876-5p hsa-miR-4724-3p hsa-miR-3942-5p hsa-miR-6807-3p hsa-miR-7854-3p hsa-miR-6799-5p hsa-miR-199b-5p hsa-miR-1321 hsa-miR-877-5p hsa-miR-3689a-3p hsa-miR-5007-5p hsa-miR-4797-5p hsa-miR-8071 hsa-miR-216a-5p hsa-miR-6824-5p hsa-miR-548at-3p hsa-miR-3187-3p hsa-miR-29a-5p hsa-miR-655-5p hsa-miR-1323 hsa-miR-411-5p hsa-miR-181b-2-3p hsa-miR-4281 hsa-miR-3664-3p hsa-miR-4280
hsa-miR-6770-5p hsa-miR-6850-5p hsa-miR-525-5p hsa-miR-4733-3p hsa-miR-8079 hsa-miR-4799-3p hsa-miR-4700-3p hsa-miR-7161-5p hsa-miR-149-5p hsa-miR-302d-3p hsa-miR-7703 hsa-miR-4306 hsa-miR-4700-5p hsa-miR-6077 hsa-miR-505-3p hsa-miR-4290 hsa-miR-126-5p hsa-miR-340-5p hsa-miR-6783-5p hsa-miR-6773-3p hsa-miR-5196-3p hsa-miR-548g-5p hsa-miR-6874-3p hsa-miR-1302 hsa-miR-498-5p
hsa-miR-3150a-3p hsa-miR-5583-5p hsa-miR-6743-5p hsa-miR-542-3p hsa-miR-548az-3p hsa-miR-3675-5p hsa-miR-26a-5p hsa-miR-323b-5p hsa-miR-7162-3p hsa-miR-23b-5p hsa-miR-1185-5p hsa-miR-329-3p hsa-miR-6791-5p hsa-miR-3915 hsa-miR-3922-3p hsa-miR-562 hsa-miR-543 hsa-miR-7849-3p hsa-miR-130a-5p hsa-miR-4679 hsa-miR-181a-5p hsa-miR-6817-3p hsa-miR-186-3p hsa-miR-6815-5p hsa-miR-653-5p
hsa-miR-548az-5p hsa-miR-1276 hsa-miR-99a-3p hsa-miR-4271 hsa-miR-6857-5p hsa-miR-6772-5p hsa-miR-203a-3p hsa-miR-105-5p hsa-miR-3922-5p hsa-miR-302b-3p hsa-miR-3916 hsa-miR-1247-3p hsa-miR-7150 hsa-miR-6736-3p hsa-miR-548aw hsa-miR-3622a-3p hsa-miR-138-5p hsa-miR-892b hsa-miR-4684-5p hsa-miR-6832-3p hsa-miR-4462 hsa-miR-5697 hsa-miR-206 hsa-miR-1267 hsa-miR-3620-3p
hsa-miR-8082 hsa-miR-4673 hsa-miR-107 hsa-miR-145-5p hsa-miR-4524a-5p hsa-miR-4485-3p hsa-miR-33b-3p hsa-miR-4721 hsa-miR-383-5p hsa-miR-5588-5p hsa-miR-1180-3p hsa-miR-1915-3p hsa-miR-3666 hsa-miR-888-5p hsa-miR-34a-3p hsa-miR-3976 hsa-miR-6878-5p hsa-miR-4795-5p hsa-miR-573 hsa-miR-3940-5p hsa-miR-769-3p hsa-miR-7853-5p hsa-miR-6892-3p hsa-miR-4722-5p hsa-miR-199a-5p
hsa-miR-548ay-3p hsa-miR-20b-5p hsa-miR-6744-5p hsa-miR-1275 hsa-miR-194-5p hsa-miR-4798-5p hsa-miR-3924 hsa-miR-4665-5p hsa-miR-4789-3p hsa-miR-30c-2-3p hsa-miR-7152-3p hsa-miR-576-3p hsa-miR-4295 hsa-miR-6501-5p hsa-let-7f-2-3p hsa-miR-139-5p hsa-miR-450b-3p hsa-miR-4723-3p hsa-miR-146a-5p hsa-miR-5584-5p hsa-miR-192-5p hsa-miR-6859-5p hsa-miR-4693-3p hsa-miR-21-3p hsa-miR-4682
hsa-miR-324-3p hsa-miR-1468-3p hsa-miR-202-3p hsa-miR-3685 hsa-miR-490-3p hsa-miR-7852-3p hsa-miR-4756-5p hsa-miR-4738-3p hsa-miR-302c-3p hsa-miR-3912-3p hsa-miR-4731-5p hsa-miR-6808-5p hsa-miR-200a-5p hsa-miR-655-3p hsa-miR-3973 hsa-miR-33a-3p hsa-miR-5698 hsa-miR-8062 hsa-miR-196a-5p hsa-miR-5004-5p hsa-miR-5681a hsa-miR-3177-5p hsa-miR-802 hsa-miR-6790-5p hsa-miR-4492
hsa-miR-6842-3p hsa-miR-6866-3p hsa-miR-3164 hsa-miR-762 hsa-miR-1281 hsa-miR-548aj-3p hsa-miR-6753-5p hsa-miR-371a-5p hsa-miR-8089 hsa-miR-424-3p hsa-miR-6838-5p hsa-miR-28-5p hsa-miR-504-5p hsa-miR-4740-3p hsa-miR-2052 hsa-miR-6818-5p hsa-miR-454-5p hsa-miR-942-5p hsa-miR-6754-3p hsa-miR-4732-5p hsa-miR-4804-3p hsa-miR-208b-5p hsa-miR-5680 hsa-miR-4445-5p hsa-miR-30e-3p
hsa-miR-191-5p hsa-miR-181b-3p hsa-miR-371b-5p hsa-miR-6852-5p hsa-miR-302e hsa-miR-6778-5p hsa-miR-4695-3p hsa-miR-1471 hsa-miR-153-3p hsa-miR-6755-5p hsa-miR-185-3p hsa-miR-4787-5p hsa-miR-484 hsa-miR-4457 hsa-miR-6512-3p hsa-let-7c-5p hsa-miR-96-5p hsa-miR-450a-2-3p hsa-miR-221-5p hsa-miR-197-3p hsa-miR-186-5p hsa-miR-6516-3p hsa-miR-3191-3p hsa-miR-192-3p hsa-miR-548x-5p
hsa-miR-1224-3p hsa-miR-6830-3p hsa-miR-4294 hsa-miR-29c-3p hsa-miR-1237-5p hsa-miR-93-5p hsa-miR-6504-3p hsa-miR-489-3p hsa-miR-4742-3p hsa-miR-520g-5p hsa-miR-4753-5p hsa-miR-665 hsa-miR-432-5p hsa-miR-718 hsa-miR-6769a-3p hsa-miR-6814-5p hsa-miR-6829-3p hsa-miR-195-5p hsa-miR-4319 hsa-miR-3140-5p hsa-miR-519e-3p hsa-miR-4663 hsa-miR-218-2-3p hsa-miR-4446-5p hsa-miR-6132
hsa-miR-3127-3p hsa-miR-208a-5p hsa-miR-4723-5p hsa-miR-9500 hsa-miR-92a-1-5p hsa-miR-103a-2-5p hsa-miR-708-3p hsa-miR-3187-5p hsa-miR-5192 hsa-miR-6820-3p hsa-miR-6073 hsa-miR-6830-5p hsa-miR-7977 hsa-miR-6819-5p hsa-miR-4284 hsa-miR-519a-3p hsa-miR-6845-3p hsa-miR-4308 hsa-miR-4654 hsa-miR-4312 hsa-miR-1183 hsa-miR-5688 hsa-miR-5189-5p hsa-miR-510-3p hsa-miR-181a-2-3p
hsa-miR-3977 hsa-miR-300 hsa-miR-4722-3p hsa-miR-3679-3p hsa-miR-6890-3p hsa-miR-4686 hsa-miR-514a-5p hsa-miR-518c-3p hsa-miR-3609 hsa-miR-548ap-3p hsa-miR-4286 hsa-miR-183-5p hsa-miR-1200 hsa-miR-4257 hsa-miR-4514 hsa-miR-3652 hsa-miR-3151-5p hsa-miR-6515-3p hsa-miR-5089-5p hsa-miR-299-3p hsa-miR-6881-3p hsa-miR-5586-3p hsa-miR-6832-5p hsa-miR-3689c hsa-miR-3180-3p
hsa-let-7b-5p hsa-miR-656-5p hsa-miR-6131 hsa-miR-4530 hsa-miR-374b-5p hsa-miR-4758-3p hsa-miR-4676-5p hsa-miR-6825-5p hsa-miR-1294 hsa-miR-4502 hsa-miR-7106-5p hsa-miR-4778-5p hsa-miR-4645-5p hsa-miR-7157-5p hsa-miR-5692a hsa-miR-3154 hsa-miR-7160-5p hsa-miR-6086 hsa-miR-4703-5p hsa-miR-1256 hsa-miR-6798-5p hsa-miR-148a-3p hsa-miR-9-5p hsa-miR-6069 hsa-miR-1470
hsa-miR-361-5p hsa-miR-6852-3p hsa-miR-124-3p hsa-miR-6721-5p hsa-miR-128-3p hsa-miR-1236-3p hsa-miR-3692-3p hsa-miR-30e-5p hsa-miR-3605-5p hsa-miR-6733-5p hsa-miR-143-3p hsa-miR-664a-5p hsa-miR-6746-5p hsa-miR-7152-5p hsa-miR-1911-3p hsa-miR-378g hsa-miR-3927-5p hsa-miR-4667-5p hsa-miR-5011-3p hsa-miR-6800-3p hsa-miR-96-3p hsa-miR-708-5p hsa-miR-6788-5p hsa-miR-128-1-5p hsa-miR-1244
hsa-miR-6071 hsa-miR-6767-3p hsa-miR-4435 hsa-miR-7850-5p hsa-miR-3190-5p hsa-miR-5193 hsa-miR-452-3p hsa-miR-885-3p hsa-miR-6769b-3p hsa-miR-4697-5p hsa-miR-563 hsa-miR-1178-5p hsa-miR-126-3p hsa-miR-676-5p hsa-miR-139-3p hsa-miR-548t-3p hsa-miR-6848-5p hsa-miR-4742-5p hsa-miR-155-3p hsa-miR-6756-3p hsa-miR-3180 hsa-miR-1179 hsa-miR-26a-2-3p hsa-miR-125b-5p hsa-miR-545-3p
hsa-miR-374a-5p hsa-miR-1306-5p hsa-miR-4701-5p hsa-miR-490-5p hsa-miR-6848-3p hsa-miR-3663-5p hsa-miR-410-5p hsa-miR-3202 hsa-miR-548n hsa-miR-21-5p hsa-miR-6074 hsa-miR-8077 hsa-miR-877-3p hsa-miR-134-3p hsa-miR-4642 hsa-miR-3929 hsa-miR-98-3p hsa-miR-200b-3p hsa-miR-4474-3p hsa-miR-4685-3p hsa-miR-4307 hsa-miR-6081 hsa-miR-3148 hsa-miR-4677-3p hsa-miR-494-3p
hsa-miR-1289 hsa-miR-380-5p hsa-miR-19b-3p hsa-miR-193a-3p hsa-miR-127-3p hsa-miR-1255a hsa-miR-3928-3p hsa-miR-6831-3p hsa-miR-3925-3p hsa-miR-6512-5p hsa-miR-6801-5p hsa-miR-4293 hsa-miR-4324 hsa-miR-6885-5p hsa-miR-6508-5p hsa-miR-575 hsa-miR-4773 hsa-miR-6816-5p hsa-miR-513a-5p hsa-miR-524-5p hsa-miR-4786-3p hsa-miR-6776-5p hsa-miR-6794-3p hsa-miR-5089-3p hsa-miR-3649
hsa-miR-628-3p hsa-miR-6873-3p hsa-miR-7113-3p hsa-miR-640 hsa-miR-6879-3p hsa-miR-3972 hsa-miR-4796-3p hsa-miR-663b hsa-miR-27b-3p hsa-miR-9-3p hsa-miR-101-5p hsa-miR-4791 hsa-miR-4728-5p hsa-miR-939-5p hsa-miR-145-3p hsa-miR-4458 hsa-miR-4696 hsa-miR-7111-3p hsa-miR-1207-5p hsa-miR-4784 hsa-miR-4683 hsa-miR-4441 hsa-miR-5000-5p hsa-miR-8067 hsa-miR-429
hsa-miR-3182 hsa-miR-331-3p hsa-miR-7851-3p hsa-miR-8084 hsa-miR-10b-5p hsa-miR-4322 hsa-miR-4769-3p hsa-miR-3617-5p hsa-miR-423-3p hsa-miR-301a-5p hsa-miR-4748 hsa-miR-8088 hsa-miR-497-5p hsa-miR-3646 hsa-miR-130b-5p hsa-miR-190a-5p hsa-miR-515-5p hsa-miR-328-3p hsa-miR-6840-3p hsa-miR-548f-5p hsa-miR-513b-5p hsa-miR-3201 hsa-miR-19a-3p hsa-miR-140-3p hsa-miR-4703-3p
hsa-miR-214-3p hsa-miR-548as-3p hsa-miR-548z hsa-miR-141-3p hsa-miR-4687-5p hsa-miR-26b-5p hsa-miR-6875-3p hsa-miR-5047 hsa-miR-4659a-3p hsa-miR-744-3p hsa-miR-6761-3p hsa-miR-1910-3p hsa-miR-6836-3p hsa-miR-515-3p hsa-miR-8485 hsa-miR-1226-3p hsa-miR-323a-3p hsa-miR-3663-3p hsa-miR-1-3p hsa-miR-16-5p hsa-miR-1972 hsa-miR-617 hsa-miR-4793-3p hsa-miR-6513-3p hsa-miR-6865-3p
hsa-miR-766-3p hsa-miR-3194-3p hsa-miR-320a-3p hsa-miR-4668-5p hsa-miR-8064 hsa-miR-4667-3p hsa-miR-2392 hsa-miR-4736 hsa-miR-130b-3p hsa-miR-3161 hsa-miR-3613-3p hsa-miR-3174 hsa-miR-6771-3p hsa-miR-607 hsa-miR-376a-5p hsa-miR-4733-5p hsa-miR-5691 hsa-miR-3179 hsa-miR-27b-5p hsa-miR-4778-3p hsa-miR-3686 hsa-miR-122-5p hsa-miR-510-5p hsa-miR-216b-3p hsa-miR-218-1-3p
hsa-miR-129-1-3p hsa-miR-488-5p hsa-miR-508-5p hsa-miR-4529-5p hsa-miR-3117-5p hsa-miR-4707-3p hsa-miR-6752-5p hsa-miR-500a-5p hsa-miR-7-5p hsa-miR-4310 hsa-miR-3934-5p hsa-miR-4691-3p hsa-miR-6134 hsa-miR-4327 hsa-miR-4714-5p hsa-miR-3942-3p hsa-miR-4498 hsa-miR-4258 hsa-miR-6874-5p hsa-miR-1539 hsa-miR-5196-5p hsa-miR-6836-5p hsa-miR-4750-5p hsa-miR-4732-3p hsa-miR-671-5p
hsa-miR-4477a hsa-let-7f-5p hsa-miR-6839-3p hsa-miR-3664-5p hsa-miR-212-3p hsa-miR-142-5p hsa-miR-488-3p hsa-miR-4478 hsa-miR-3124-3p hsa-miR-548au-3p hsa-miR-602 hsa-miR-6734-3p hsa-miR-3150b-3p hsa-miR-210-3p hsa-miR-766-5p hsa-miR-383-3p hsa-miR-520e-3p hsa-miR-944 hsa-miR-4309 hsa-miR-95-5p hsa-miR-3651 hsa-miR-4272 hsa-miR-653-3p hsa-miR-6870-5p hsa-let-7i-5p
hsa-miR-342-5p hsa-miR-26a-1-3p hsa-miR-301a-3p hsa-miR-3606-3p hsa-miR-6883-5p hsa-miR-5582-5p hsa-miR-6882-3p hsa-miR-106b-5p hsa-miR-3910 hsa-miR-4524b-5p hsa-miR-5006-3p hsa-miR-924 hsa-miR-4323 hsa-miR-4279 hsa-miR-548ae-3p hsa-miR-2355-3p hsa-miR-5087 hsa-miR-6864-3p hsa-miR-6805-3p hsa-miR-4664-5p hsa-miR-6735-3p hsa-miR-193b-3p hsa-miR-6079 hsa-miR-4649-3p hsa-miR-4325
hsa-miR-4711-3p hsa-miR-520b-3p hsa-miR-1301-3p hsa-miR-3909 hsa-miR-330-5p hsa-miR-379-3p hsa-miR-4775 hsa-miR-3622b-3p hsa-miR-4453 hsa-miR-106a-3p hsa-miR-6869-5p hsa-miR-7110-3p hsa-miR-6779-5p hsa-miR-6847-5p hsa-miR-6742-5p hsa-miR-324-5p hsa-miR-6747-3p hsa-miR-34a-5p hsa-miR-758-5p hsa-miR-6865-5p hsa-miR-5579-5p hsa-miR-548f-3p hsa-miR-4266 hsa-miR-1245a hsa-miR-3918
hsa-miR-605-5p hsa-miR-380-3p hsa-miR-27a-5p hsa-miR-133b hsa-miR-532-5p hsa-miR-3122 hsa-miR-548t-5p hsa-miR-4765 hsa-miR-372-5p hsa-miR-4261 hsa-miR-4763-5p hsa-miR-370-5p hsa-miR-661 hsa-miR-545-5p hsa-miR-6513-5p hsa-miR-4708-5p hsa-miR-3135b hsa-miR-492 hsa-miR-4739 hsa-miR-3139 hsa-miR-4720-5p hsa-miR-135b-5p hsa-miR-4660 hsa-miR-937-5p hsa-miR-5682
hsa-miR-6728-5p hsa-miR-6780b-3p hsa-miR-548aj-5p hsa-miR-146b-5p hsa-miR-3198 hsa-miR-18a-5p hsa-miR-4633-3p hsa-miR-589-3p hsa-miR-4264 hsa-miR-548c-3p hsa-miR-17-5p hsa-miR-495-5p hsa-miR-4758-5p hsa-miR-15b-5p hsa-miR-4690-5p hsa-miR-4509 hsa-miR-5190 hsa-miR-7856-5p hsa-miR-579-3p hsa-miR-5571-3p hsa-miR-6728-3p hsa-miR-5681b hsa-miR-378a-5p hsa-miR-4763-3p hsa-miR-548e-3p
hsa-miR-4649-5p hsa-miR-1277-5p hsa-miR-495-3p hsa-miR-548am-3p hsa-miR-106b-3p hsa-miR-4296 hsa-miR-651-3p hsa-miR-2053 hsa-miR-6732-3p hsa-miR-148b-3p hsa-miR-6772-3p hsa-miR-3180-5p hsa-miR-20a-5p hsa-miR-216a-3p hsa-miR-1229-3p hsa-miR-6126 hsa-miR-4801 hsa-miR-450a-1-3p hsa-miR-3153 hsa-miR-608 hsa-miR-4766-3p hsa-miR-299-5p hsa-miR-23a-5p hsa-miR-6499-3p hsa-miR-6068
hsa-miR-6133 hsa-miR-6768-3p hsa-miR-374a-3p hsa-miR-20b-3p hsa-miR-30d-5p hsa-miR-127-5p hsa-miR-29a-3p hsa-miR-5571-5p hsa-miR-374b-3p hsa-miR-296-5p hsa-miR-6843-3p hsa-miR-5580-3p hsa-miR-205-3p hsa-miR-16-1-3p hsa-miR-1287-5p hsa-miR-6760-3p hsa-miR-616-3p hsa-miR-4646-5p hsa-miR-6826-5p hsa-miR-150-5p hsa-miR-1205 hsa-miR-4500 hsa-miR-337-5p hsa-miR-6882-5p hsa-miR-4463
hsa-miR-6759-5p hsa-miR-4519 hsa-miR-33a-5p hsa-miR-8063 hsa-miR-6846-5p hsa-miR-219b-3p hsa-miR-106a-5p hsa-miR-4423-5p hsa-miR-635 hsa-miR-30c-1-3p hsa-miR-137-3p hsa-miR-551b-5p hsa-miR-4761-3p hsa-miR-3691-3p hsa-miR-22-3p hsa-miR-204-3p hsa-miR-1236-5p hsa-miR-518a-5p hsa-miR-4311 hsa-miR-503-3p hsa-miR-203b-3p hsa-miR-25-5p hsa-miR-3137 hsa-miR-4714-3p hsa-miR-5590-3p
hsa-miR-1908-5p hsa-miR-548u hsa-miR-376a-3p hsa-miR-876-3p hsa-miR-6842-5p hsa-miR-3119 hsa-miR-4524b-3p hsa-miR-4470 hsa-miR-17-3p hsa-miR-217-5p hsa-miR-222-5p hsa-miR-4726-3p hsa-miR-5703 hsa-miR-3165 hsa-miR-652-5p hsa-miR-4430 hsa-miR-3125 hsa-miR-4438 hsa-miR-6811-5p hsa-miR-3158-3p hsa-miR-1305 hsa-miR-501-5p hsa-miR-8070 hsa-miR-4715-3p hsa-miR-508-3p
hsa-miR-675-5p hsa-miR-421 hsa-miR-449b-3p hsa-miR-4472 hsa-miR-1304-3p hsa-miR-7702 hsa-miR-297 hsa-miR-659-3p hsa-miR-6072 hsa-miR-6773-5p hsa-miR-4735-5p hsa-miR-1976 hsa-miR-93-3p hsa-miR-646 hsa-miR-583 hsa-miR-3144-3p hsa-miR-147a hsa-miR-6825-3p hsa-miR-215-3p hsa-miR-633 hsa-miR-615-3p hsa-miR-3145-5p hsa-miR-767-3p hsa-miR-548ah-5p hsa-miR-3183
hsa-miR-511-5p hsa-miR-520f-5p hsa-miR-8074 hsa-miR-15a-5p hsa-miR-4747-5p hsa-miR-129-2-3p hsa-miR-4755-3p hsa-miR-603 hsa-miR-1260a hsa-miR-625-3p hsa-miR-425-5p hsa-miR-2681-5p hsa-miR-10a-3p hsa-miR-450a-5p hsa-miR-1224-5p hsa-miR-4289 hsa-miR-330-3p hsa-miR-2276-5p hsa-miR-4731-3p hsa-miR-451a hsa-miR-24-3p hsa-miR-3941 hsa-miR-3116 hsa-miR-34c-5p hsa-miR-381-3p
hsa-miR-4639-3p hsa-miR-7160-3p hsa-miR-6835-3p hsa-miR-6509-3p hsa-miR-149-3p hsa-miR-4447 hsa-miR-1273h-5p hsa-miR-3190-3p hsa-miR-4658 hsa-miR-4268 hsa-miR-6880-5p hsa-miR-6803-5p hsa-miR-181b-5p hsa-miR-548d-5p hsa-miR-5586-5p hsa-miR-621 hsa-miR-5011-5p hsa-miR-7113-5p hsa-miR-548ac hsa-miR-892a hsa-miR-92a-3p hsa-miR-623 hsa-miR-6867-3p hsa-miR-412-3p hsa-miR-658
hsa-miR-3667-3p hsa-miR-1253 hsa-miR-6807-5p hsa-miR-582-3p hsa-miR-3065-5p hsa-miR-205-5p hsa-miR-936 hsa-miR-493-3p hsa-miR-584-5p hsa-miR-6856-5p hsa-miR-4418 hsa-miR-1228-5p hsa-miR-6511b-5p hsa-miR-6508-3p hsa-miR-6877-3p hsa-miR-6754-5p hsa-miR-1909-3p hsa-miR-32-5p hsa-miR-4269 hsa-miR-548at-5p hsa-miR-504-3p hsa-miR-3658 hsa-miR-4488 hsa-miR-4781-3p hsa-miR-367-5p
hsa-miR-588 hsa-miR-4664-3p hsa-miR-6885-3p hsa-miR-3176 hsa-miR-5006-5p hsa-miR-642b-5p hsa-miR-301b-3p hsa-miR-4770 hsa-miR-6856-3p hsa-miR-5693 hsa-miR-6806-3p hsa-miR-2113 hsa-miR-144-3p hsa-miR-103a-3p hsa-miR-26b-3p hsa-miR-499a-3p hsa-miR-3149 hsa-miR-346 hsa-miR-630 hsa-miR-519d-3p hsa-miR-6787-5p hsa-miR-1292-3p hsa-miR-377-5p hsa-miR-6894-5p hsa-miR-1228-3p
hsa-miR-6516-5p hsa-miR-375-3p hsa-miR-3622b-5p hsa-miR-1238-3p hsa-miR-4448 hsa-miR-4287 hsa-miR-2681-3p hsa-miR-4533 hsa-miR-6514-3p hsa-miR-4270 hsa-miR-1283 hsa-miR-4494 hsa-miR-4505 hsa-miR-125b-2-3p hsa-miR-4768-3p hsa-miR-409-3p hsa-miR-3679-5p hsa-miR-7844-5p hsa-miR-4688 hsa-miR-526b-5p hsa-miR-1270 hsa-miR-4794 hsa-miR-3681-3p hsa-miR-6088 hsa-miR-641
hsa-miR-513c-3p hsa-miR-576-5p hsa-miR-4499 hsa-miR-6732-5p hsa-miR-597-5p hsa-miR-520d-3p hsa-miR-6778-3p hsa-miR-6501-3p hsa-miR-609 hsa-miR-370-3p hsa-miR-424-5p hsa-miR-4799-5p hsa-miR-4497 hsa-miR-6745 hsa-miR-377-3p hsa-miR-6877-5p hsa-miR-527 hsa-miR-4659b-3p hsa-miR-187-5p hsa-miR-3074-5p hsa-miR-5696 hsa-miR-6847-3p hsa-miR-6756-5p hsa-miR-7974 hsa-miR-4433a-3p
hsa-miR-8055 hsa-miR-548aq-3p hsa-miR-765 hsa-let-7b-3p hsa-miR-4314 hsa-miR-3129-3p hsa-miR-5702 hsa-miR-939-3p hsa-miR-147b-3p hsa-miR-889-5p hsa-miR-6868-3p hsa-miR-548an hsa-miR-6746-3p hsa-miR-1285-3p hsa-miR-323b-3p hsa-miR-6834-5p hsa-miR-3134 hsa-miR-326 hsa-miR-548h-3p hsa-miR-4538 hsa-miR-1202 hsa-miR-8065 hsa-miR-3689b-3p hsa-miR-1303 hsa-miR-5010-3p
hsa-let-7a-5p hsa-miR-3943 hsa-miR-143-5p hsa-miR-2467-3p hsa-miR-4753-3p hsa-miR-4484 hsa-miR-29b-3p hsa-miR-30c-5p hsa-miR-6766-3p hsa-miR-6884-5p hsa-miR-548d-3p hsa-miR-100-5p hsa-miR-215-5p hsa-miR-6867-5p hsa-miR-5705 hsa-miR-4781-5p hsa-miR-4516 hsa-miR-4694-3p hsa-miR-185-5p hsa-miR-676-3p hsa-miR-5589-3p hsa-miR-4524a-3p hsa-miR-663a hsa-miR-5092 hsa-miR-606
hsa-miR-7151-3p hsa-miR-6747-5p hsa-miR-6818-3p hsa-miR-548s hsa-miR-513a-3p hsa-miR-2115-3p hsa-miR-148a-5p hsa-miR-194-3p hsa-miR-4776-5p hsa-miR-7110-5p hsa-miR-423-5p hsa-miR-6507-5p hsa-miR-7847-3p hsa-miR-197-5p hsa-miR-8085 hsa-miR-4480 hsa-miR-6785-5p hsa-miR-4267 hsa-miR-483-5p hsa-miR-496 hsa-miR-601 hsa-miR-577 hsa-miR-6883-3p hsa-miR-3175 hsa-miR-1343-5p
hsa-miR-544b hsa-miR-222-3p hsa-miR-4265 hsa-miR-6849-3p hsa-miR-3978 hsa-miR-6780a-5p hsa-miR-664b-3p hsa-miR-4772-3p hsa-miR-3163 hsa-miR-519b-3p hsa-miR-4486 hsa-miR-4640-5p hsa-miR-373-3p hsa-miR-873-3p hsa-miR-5582-3p hsa-miR-1206 hsa-miR-1264 hsa-miR-1296-5p hsa-miR-5001-5p hsa-miR-6802-5p hsa-miR-4507 hsa-miR-4534 hsa-miR-4252 hsa-miR-367-3p hsa-miR-335-5p
hsa-miR-592 hsa-miR-373-5p hsa-miR-582-5p hsa-miR-616-5p hsa-miR-4726-5p hsa-miR-3911 hsa-miR-372-3p hsa-miR-431-5p hsa-miR-5195-5p hsa-miR-580-3p hsa-miR-223-3p hsa-miR-4724-5p hsa-miR-487a-3p hsa-miR-3617-3p hsa-miR-520c-3p hsa-miR-3194-5p hsa-miR-7151-5p hsa-miR-6870-3p hsa-miR-3196 hsa-miR-548e-5p hsa-miR-612 hsa-miR-211-5p hsa-miR-92b-3p hsa-let-7g-5p hsa-miR-6804-5p
hsa-miR-223-5p hsa-miR-3140-3p hsa-miR-23a-3p hsa-miR-4485-5p hsa-miR-211-3p hsa-miR-6833-3p hsa-miR-483-3p hsa-miR-6715b-5p hsa-miR-519d-5p hsa-miR-190b-5p hsa-miR-4644 hsa-miR-4646-3p hsa-miR-4662a-5p hsa-miR-6510-5p hsa-miR-30a-5p hsa-miR-6871-3p hsa-miR-491-5p hsa-miR-506-3p hsa-miR-4680-5p hsa-miR-4525 hsa-miR-4328 hsa-miR-3908 hsa-miR-4795-3p hsa-miR-384 hsa-miR-4450
hsa-miR-449b-5p hsa-miR-567 hsa-miR-4689 hsa-miR-3688-5p hsa-miR-5787 hsa-miR-3616-5p hsa-miR-578 hsa-miR-5695 hsa-miR-6894-3p hsa-miR-4528 hsa-miR-7111-5p hsa-miR-6828-5p hsa-miR-769-5p hsa-miR-5093 hsa-miR-548l hsa-miR-2054 hsa-miR-499b-3p hsa-miR-8073 hsa-miR-153-5p hsa-miR-548ar-3p hsa-miR-4768-5p hsa-miR-34c-3p hsa-miR-3614-3p hsa-miR-335-3p hsa-miR-7-2-3p
hsa-miR-7843-3p hsa-miR-1287-3p hsa-miR-519e-5p
